Organism: Homo sapiens
Source: Enrichr library Rummagene transcription factors
Set type: gene sets mined from supplementary tables of open-access papers
Resource: https://rummagene.com/

Genes (57):
ADGRL2, ANP32A, ANP32CP, ARHGEF9, ARMCX5, ATP6AP1, BDNF, CACNA1C, CBR3, CBY1, CDR2L, COL12A1, CYP4F3, EMP1, FBXW11, FIBCD1, FOXB1, FZD5, GDF3, GPC6, GSPT2, GSS, HESX1, ICMT, JADE1,
KLHL5, KRT75, KRTAP11-1, MANSC1, MFAP5, MNDA, OR13A1, OR4L1, PCDHB5, PCNX2, PHF3, PIR, PKD1L2, PLEKHG6, PYHIN1, RAB9A, RHCE, RHD, RIN2, RNASE11, SALL2, SFRP2, SMARCE1, SUPT6H, TGIF2,
TNC, TNRC6A, TOGARAM1, UBE2C, UBE2W, USP28, ZNF382

Gene set: PMC2873957-pone.0010709.s003.xls-SOX2-only SOX2 Motif Present SOX2
Study: PMC2873957
